Organism: Homo sapiens
Source: ChEA3 tissue library, skin
Content: genes co-expressed with the factor in samples of this tissue

Co-expressed genes (300):
ZNF850, ATCAY, ZNF90, NANOG, ZNF714, ZNF724, CHST6, DRAXIN, NR5A2, PCYT1B, PTCHD1, WNK3, ZNF626, ZBTB8B, ZNF253, ZNF8, JAKMIP2, FRRS1L, RIMKLA, ZNF101, ZNF766, ACBD7, PCDH11X, C5AR2, ZNF681,
ZSCAN2, CTRC, ZNF556, ZNF793, SAG, MORN3, ZNF765, ZNF665, ZNF483, SSTR2, RP11-307A17.2, ZNF382, NPFFR1, RP11-586D19.1, ZNF525, MTFMT, FAM221A, HCAR1, CHRNA7, ZNF713, TCF23, KIR3DX1, GPR63, SPIB, FCAR,
CTCFL, HAMP, NLRP12, RIMS2, ZNF738, ZBTB3, CALN1, DGKB, ZNF660, RP5-1000K24.2, ADGRD2, PDE4C, CA5A, PRR19, ZNF620, TERB1, NCMAP, ADGRG2, FAM124A, GEMIN6, CLNK, ZNF486, ZNF829, CFAP92, ZNF876P,
CATSPERG, TMEM170A, ZFP14, SLC28A2, MRPS17P1, SCAI, ACOXL, CRX, ZNF844, PPP5D1P, ATP1A4, TMEM213, ZNF383, CTD-2521M24.4, NUGGC, MOBP, ABHD1, PTGR2, CTB-134H23.3, RP11-169L17.3, BCL2L15, ABHD18, CTC-281F24.3, SPMIP5, AC073065.3,
ZNF154, TLCD3B, MCF2L2, ZNF826P, GRM6, AP4S1, RP11-44F14.1, MEIOC, MEFV, CEACAM22P, PSPN, OR51E2, FAM9C, YWHAQP5, FUT9, KLB, AC156455.2, MYCBPAP, BEND2, AC110926.4, CCDC198, FUT1, CFAP97D1, BCL2L14, CYP1A2,
POLN, ZNF169, ZNF774, CDC20B, AC016712.1, SCIMP, GALR1, LRRD1, PTGES3L, TEX15, VSIG1, OLA1P3, TMEM236, B3GALT1, FAM227A, AP006285.1, AP006285.2, NANOGP1, TMPRSS12, RP11-1016B18.1, ASB18, PDZD7, SLC36A2, HDIP1, SLC52A1,
METTL2B, PIWIL2, NIBAN3, SLC26A8, USHBP1, TRPM6, KIF6, RORB, ST18, ZNF785, STMND1, AGMAT, TSLIG3C, GLB1L3, EYS, ZNF431, ZNF788P, TPTE2P2, GFI1B, WNT9B, ZNF674, SEPTIN14, ZIM3, RNF125, TMEM266,
ZBTB25, SLC1A6, ZNF554, TPTEP1, AGXT, PIPOX, SLC60A2, C1orf167, ADAM29, ANP32BP2, STRC, NAP1L6P, FAM153CP, SPATA6L, SLC5A5, PLEKHD1, C2orf81, RP11-809N15.3, RP11-624J6.2, TSSC2, RP11-286N22.8, DHODH, AP3B2, SMIM31, ATP6V0E1P3,
CCDC150, C5AR1, ZNF726, LGSN, LRRC74B, ART4, AKAP5, MRO, SULT2A1, ZNF716, OLA1P2, SVOP, RP11-272L13.2, ADCY2, KCNA7, CYP17A1, CYP3A43, LINC02898, SLC19A3, DZANK1, PIF1, F2RL3, ADAMTS16, PNLIPRP1, GABRG3,
RP11-491H9.3, MYT1L, IZUMO1, TMEM78, RP11-2I17.1, LYRM7, SGSM1, TMC2, SYNE4, CEP76, ONECUT3, RPS6P20, FBXO24, ZFP82, ZFR2, SEC14L4, LINC02210, DACT3, ACSM2B, FFAR4, IYD, RHBG, ZKSCAN3, ZNHIT3, SIRT5,
POU5F1B, PDE6A, CIBAR1P2, SLC14A2, DTWD2, RP11-111M22.2, VASH2, RP11-270M14.1, CABP4, GUSBP5, MAST1, SKIL, MRPL42, ZBTB8A, C2orf92, SLC35E3, HELLS, CGAS, PKD1L2, RP11-566K19.12, PCDHB11, RP11-153M7.3, IL12RB1, IZUMO2, RP4-701O16.5,
UNC13C, EFCAB3, ZNF675, ZNF19, ANKRD62, MGAT4C, PCCA, ZNF611, RP11-58E21.1, TRGV5P, ZNF121, PRR27, RGR, TRIM73, TMEM120B, TMEM145, LUZP2, RP5-1155K23.4, RP11-15G8.1, LRRC2, AARD, GLIPR1L2, TOGARAM2, COL28A1, CDH7

Transcription factor: ZNF813 (zinc finger protein 813)
